# seminoma

Organism: Danio rerio
Source: Alliance of Genome Resources disease annotations
Evidence codes: IEA electronic annotation; TAS traceable author statement

A germinoma that has material basis in cells that make sperm and eggs.

Associated genes (37):
- alp3 (alkaline phosphatase 3): implicated via orthology, IEA based on PHO8 (Sce)
- alpi.1 (alkaline phosphatase, intestinal, tandem duplicate 1): implicated via orthology, IEA based on PHO8 (Sce)
- alpi.2 (alkaline phosphatase, intestinal, tandem duplicate 2): implicated via orthology, IEA based on PHO8 (Sce)
- ccnd2a (cyclin D2, a): marker via orthology, IEA based on CCND2 (Hsa)
- ccnd2b (cyclin D2, b): marker via orthology, IEA based on CCND2 (Hsa)
- chek2 (checkpoint kinase 2): marker via orthology, IEA based on CHEK2 (Hsa)
- dnaaf1 (dynein axonemal assembly factor 1): implicated, TAS (hu255H) PMID:23599692
- fas (Fas cell surface death receptor): marker via orthology, IEA based on FAS (Hsa)
- faslg (Fas ligand (TNF superfamily, member 6)): marker via orthology, IEA based on FASLG (Hsa)
- fhit (fragile histidine triad diadenosine triphosphatase): marker via orthology, IEA based on FHIT (Hsa)
- hmbsa (hydroxymethylbilane synthase a): marker via orthology, IEA based on HMBS (Hsa)
- hmbsb (hydroxymethylbilane synthase, b): marker via orthology, IEA based on HMBS (Hsa)
- hrasa (HRas proto-oncogene, GTPase a): implicated via orthology, IEA based on HRAS (Hsa)
- hrasb (HRas proto-oncogene, GTPase b): implicated via orthology, IEA based on HRAS (Hsa)
- inha (inhibin subunit alpha): marker via orthology, IEA based on INHA (Hsa)
- insra (insulin receptor a): marker via orthology, IEA based on INSR (Hsa)
- insrb (insulin receptor b): marker via orthology, IEA based on INSR (Hsa)
- jupa (junction plakoglobin a): marker via orthology, IEA based on JUP (Hsa)
- jupb (junction plakoglobin b): marker via orthology, IEA based on JUP (Hsa)
- kcnq1.1 (potassium voltage-gated channel subfamily Q member 1, tandem duplicate 1): marker via orthology, IEA based on KCNQ1 (Hsa)
- kcnq1.2 (potassium voltage-gated channel, KQT-like subfamily, member 1.2): marker via orthology, IEA based on KCNQ1 (Hsa)
- kita (KIT proto-oncogene, receptor tyrosine kinase a): implicated via orthology, IEA based on KIT (Hsa)
- kitb (KIT proto-oncogene, receptor tyrosine kinase b): implicated via orthology, IEA based on KIT (Hsa)
- kras (KRas proto-oncogene, GTPase): implicated via orthology, IEA based on KRAS (Hsa)
- pcna (proliferating cell nuclear antigen): marker via orthology, IEA based on PCNA (Hsa)
- pdgfra (platelet-derived growth factor receptor, alpha polypeptide): marker via orthology, IEA based on PDGFRA (Hsa)
- pou5f3 (POU domain, class 5, transcription factor 3): marker via orthology, IEA based on POU5F1 (Hsa)
- prmt5 (protein arginine methyltransferase 5): marker via orthology, IEA based on PRMT5 (Hsa)
- rarres3l (retinoic acid receptor responder 3-like): marker via orthology, IEA based on PLAAT3 (Hsa)
- rb1 (retinoblastoma 1): marker via orthology, IEA based on RB1 (Hsa)
- smad4a (SMAD family member 4a): implicated via orthology, IEA based on SMAD4 (Hsa)
- smad4b (SMAD family member 4b): implicated via orthology, IEA based on SMAD4 (Hsa)
- tspy (testis specific protein Y-linked): marker via orthology, IEA based on TSPY1 (Hsa)
- tymp (thymidine phosphorylase): marker via orthology, IEA based on TYMP (Hsa)
- vegfaa (vascular endothelial growth factor Aa): marker via orthology, IEA based on VEGFA (Hsa)
- vegfab (vascular endothelial growth factor Ab): marker via orthology, IEA based on VEGFA (Hsa)
- xrcc1 (X-ray repair complementing 1): implicated via orthology, IEA based on XRCC1 (Hsa)

Identifier: DOID:4440
Synonyms: pure seminoma; seminomas
Parent terms: is a germ cell cancer; is a germinoma
